Compound: RUNCACIGUAT
Species: Homo sapiens
Database: Probes & Drugs

Targets (4):
- GUCY1A1 (guanylate cyclase 1 soluble subunit alpha 1): activator; drug target
- GUCY1A2 (guanylate cyclase 1 soluble subunit alpha 2): activator; drug target
- GUCY1B1 (guanylate cyclase 1 soluble subunit beta 1): activator; drug target
- GUCY1B2 (guanylate cyclase 1 soluble subunit beta 2 (pseudogene)): activator; drug target
